# lymphoma

Organism: Homo sapiens
Source: Harmonizome dataset GWASdb SNP-Phenotype Associations
Set type: phenotype
Association: gene-phenotype associations by manual GWAS curation
Measurement: genetic association by data aggregation from genome-wide association and other genetic association studies

A malignant (clonal) proliferation of B- lymphocytes or T- lymphocytes which involves the lymph nodes, bone marrow and/or extranodal sites. This category includes Non-Hodgkin lymphomas and Hodgkin lymphomas.. A cancer that affects lymphocytes that reside in the lymphatic system and in blood-forming organs.|A general term for various neoplastic diseases of the lymphoid tissue.|Any of a group of malignant tumors of lymphoid tissue that differ from HODGKIN DISEASE, being more heterogeneous with respect to malignant cell lineage, clinical course, prognosis, and therapy. The only common feature among these tumors is the absence of giant REED-STERNBERG CELLS, a characteristic of Hodgkin's disease. (Experimental Factor Ontology, EFO_0000574)

Genes (823):
ACKR1, GGT1, RPL22L1, LNPEP, IPO8, GPX2, LUC7L, GPATCH4, TNPO3, SLC22A12, NRXN2, SMC1B, SMG7, CCND3, SNAPC4, KCTD10, HLA-DQA1, MED4, TMPRSS6, GOLGB1, ENTPD3, SLC2A9, TSBP1, ABO, G6PD,
GEN1, NDUFA13, PEX6, GNB1L, SLF2, FAM20A, SH2B3, RBM39, ABI3BP, MRPS17, TGM5, KIAA1328, EEF1D, NMRAL1, NDUFV3, HFE, GPR161, INTS9, PLA2G4C, TMEM128, PYGM, ERCC3, RAB23, BBS2, LIPC,
CERS5, GATAD2A, RCL1, PSMD3, SPRED2, TMEM156, ABCG2, CLRN2, HSD17B12, MBNL1, RABEP1, C1orf115, CARD8, ALPL, ODF2L, BRCA1, RAB5C, PNPLA3, GP1BA, USP13, UROS, ARHGEF19, MARCHF8, CTSH, DCTN5,
TTC21A, GCKR, JAKMIP3, GPLD1, PIGF, ENTPD1, SPRYD4, PACSIN2, THPO, CRHR1, ZNF207, TMEM129, GAK, ARHGEF15, SMG1, SEC16A, PRKAG2, ATG10, SLC14A2, CMAHP, TNFRSF13B, THRB, KIF24, IGFLR1, TIMM23,
ALDH2, VRK3, ABCC3, TAMM41, RANGAP1, DOCK7, ACAP1, TAPBPL, RCHY1, HBA1, DENND4A, TMEM79, QRSL1, GSTM3, USF1, BRAP, TTC3, SAMM50, EEF1G, ZNF559, ZFYVE19, UBE2L3, ALDH7A1, IQCB1, CPEB4,
YIPF7, GTF2H1, ACLY, NCAPD2, SPRYD7, UQCC5, LIN52, WDR72, SPTLC2, RAB31, CDK6, PRPF6, TAX1BP1, KHNYN, N4BP2, TYW1, VASP, TERT, XPO7, RPS11, FBXW8, PRH1-PRR4, NDUFAF2, LOC400794, EMC8,
LRP2, PRKCE, POC1B, TYMP, RNF32, SLC25A16, POLR1A, TSEN2, SPG7, ABHD12, CCDC162P, CNPY4, CEP89, PKHD1L1, MCTP1, SEC31A, KLHL23, P4HA3, PRKD1, MCM3AP, C21orf91-OT1, STYXL1, RNASET2, MB21D2, GRIA4,
TFR2, CETP, PM20D2, HSPBAP1, WDR35, EEF1AKMT3, CENATAC, CENPQ, RPA2, ZNF117, PTPN1, DNAAF9, TTI2, ADTRP, SLC7A7, BAZ1B, ZFP91, GABARAPL2, TESK2, ABHD10, EIF2AK1, ZNF148, PRKAA2, SH2D3A, MAP3K1,
MMP26, ITGA4, NTNG1, CGGBP1, ALDH9A1, RSU1, FER1L4, RHOQ, TRERF1, ALDH1L2, TRA2A, SLC24A3, CDKL1, MSH3, GALP, LOC284837, SURF4, TYMS, C4orf33, MTX3, SOCS5, NCAPH2, ZBTB25, KLB, MRPL14,
SAR1A, MMP25, EPO, NDUFAB1, ATG2B, EXOSC7, GIPC2, TEP1, SNX29, UEVLD, UBASH3A, TSPAN10, SLFN5, FBLN5, C1QTNF3-AMACR, LEPR, OSTF1, BAALC, NMNAT1, MRPL52, FCRLB, WDR41, FGD6, SMG6, SMARCB1,
LOC100507616, FAS, GNA12, CD69, ATXN2L, NUP210, LRRC23, LHFPL6, PIGN, ZNF333, TLL1, KDELR3, HSF2BP, LOC284294, CEP72, DCPS, AHI1-DT, HMGXB3, UBA6, TMF1, RNF14, HLA-DQB2, TSGA10, ZNF607, UFSP2,
LOC100133286, OSBPL3, NMT2, EAF2, BCL2L12, APBA2, USP10, EPB41L2, TAP2, KAT2B, MAP3K5, CTSS, LINC00189, TBC1D10A, EPS8L2, TMC3, GNPTAB, GSDMB, RAB2A, S100B, DCC, CPSF2, FAM234A, APTX, CNDP2,
ABCC1, SGPP2, CHTOP, SEC61A2, ARMS2, AHRR, FARP1, CACNA1C, PLPP3, BRWD1, CRCP, RASAL1, RAD51, CIT, RBM6, OGFRL1, LOC645177, FRMD8, BLK, PEAK1, TBCA, UBAP2L, ABR, PTPRG, AGA,
MARCHF1, ITGA2, XAB2, PCSK6, MICAL2, MEI1, P2RX7, TCP11L1, ASB3, IL1RN, ALDH3A2, LY86-AS1, IQSEC3, TAF1B, ITPR2, ANKIB1, FOXRED1, TTLL5, PPA1, ZNF501, ZNF10, MAN1B1, LOC146513, SHROOM3, EHD4,
GFM1, CTU2, SASH1, YES1, ZMYND15, TAB2, ABCA1, MANBA, SLC22A23, FBXO11, RALB, PCNX1, PAK6, VIRMA, CHST14, TTYH1, LOC100507195, TMTC4, EGFLAM, SNF8, TRAF5, DAG1, C6orf52, FYB2, NAALADL2,
BTNL2, MUTYH, AOX2P, KDM4D, DDX18, ZNF132, ALKBH6, CCT5, ZNF471, DOCK1, NEGR1, BCAS3, RIN3, CLIP3, TCF12, ATF2, SRGAP1, HTR1F, ZNF146, FIG4, UNC5C, SPINT2, USP48, PTPRD, ARSB,
SCARB1, CAMTA2, POLR1E, FRK, IRAK2, APOC1, NLRP2, CHID1, PTPRO, PAQR5, GPA33, RACK1, MBOAT1, C12orf60, C19orf12, ADARB2, ACP6, AIFM2, LINC00486, SP100, ABCA11P, PTGR1, RPTOR, DNHD1, GTSF1,
DNAAF10, RNF168, SGMS1, VARS2, FAM13A, DPH6, NME4, FANCA, SMARCA5, VSTM2L, C8A, MRPL23, FOXP1, EFCAB11, HCG23, UNC13C, MCOLN2, CCDC25, TREML2, FAM221A, ARHGEF10, TASOR, TUSC3, TCP11L2, SPATC1,
ADARB1, SUN1, ZNF668, NPC1L1, PPA2, HMOX2, AOX1, MAP3K3, RAB10, F13A1, TBC1D15, FLNB, CATSPERD, GLIS3, ACTN4, POLR1D, TMCC1, FCRL1, MEGF11, RNF181, DLG2, APBB2, PRKN, GNAI1, NGFR,
NUDT3, TIMCC, PITPNM3, OR51B5, DOCK5, CDH23, NEBL, MYO1D, ACACA, DGKI, PCDHGC4, TMEM222, CEP128, ZDHHC21, PLGRKT, DAB1, PKHD1, GABRB1, GPR180, DRD2, AADACL3, RCC2, ABL1, MTERF4, ARID1A,
ETFRF1, SLC39A11, INSC, LOXHD1, YAF2, RMP64, ZNF215, MTHFR, SLIT3, MROH2A, NDUFS8, RAI1, CRYBG1, MAP3K7CL, MTUS1, ADGRB3, TPM4, MYO10, TANGO2, TBCD, TXNRD2, ONECUT2, USP3, HPF1, UBE2D3,
RNF43, PHYH, CEP350, ATF5, ZAN, SLC35D4, SMPD3, HLA-DPB1, TUT7, TNFSF11, LACTB2, ZNF3, SPINK8, PCNX2, ANKAR, WDFY2, NFKBIZ, UQCRB, GALNT14, CMBL, SCAMP1, MRPL36, EXT1, TBC1D7, TRIM34,
RNF212, BIRC5, RCBTB1, MEIOB, SLC35F3, GNL2, MYLK-AS1, PTGIS, PSMA2, SHANK3, CNST, RMDN3, RUNX2, C1orf162, PBX2, USP49, RSPRY1, HLA-DRA, L3HYPDH, INKA2, GUCY2C, IL17RD, CFAP61, LIMK2, TRIM54,
RESF1, ZNF304, DNM1, FBXO45, CPT1A, FHIP2B, EIF4G3, LOC100630923, NEK9, RBMS2, ART3, IVD, FAM81A, AKAP3, SH3TC1, VAMP8, MYH11, FRYL, LYRM7, ZG16B, ELAPOR1, RGL1, PLEC, IRS1, WASL,
ASRGL1, AXIN1, DGKE, NETO1, TARBP1, DGKD, CSF3R, PUS7L, MAEA, ANXA6, NDC80, STX7, NMT1, ME2, FLYWCH1, TMEM232, ADCY10, IL16, PLEKHG4B, DEAF1, DOCK10, SRC, PVT1, PAXIP1, ARHGAP26,
MGME1, ZSCAN31, SESTD1, LRRC47, MCMBP, LSM14A, MAS1, CCDC174, PRRC2A, TMEM220, AK5, GSR, IL10, BCAS4, HECW2, FLVCR1, SP140, RPN2, MIB1, ABCC10, HIGD1C, PLEKHM3, DNAH17, CPLX4, GGNBP2,
RAMP1, NLRC5, IFT57, CARINH, CDC16, WNT16, IQGAP1, NOM1, WNT3, NCOA4, GATB, DYRK1A, PYY, TESPA1, NUP188, LINC00254, RBM27, PRPSAP2, ITGB1BP1, ROBO1, HMBOX1, TTC17, ZNF616, GFM2, PFN4,
DOCK9, ADGRD2, WDR59, WNT5B, MYB, PPP1CB, FYB1, MADD, ZNF57, ITGB3BP, SEMA3F, DLEU2, PML, TOR3A, SLC17A3, CACNA1I, FKBP15, SUFU, TRIM44, TRPV3, PALD1, ATXN1, NDRG4, WWOX, CPNE5,
GATA4, UTP18, C1orf52, OMA1, ZNF429, SPAST, ERC1, LRGUK, RNF10, LPCAT1, STIMATE-MUSTN1, CDC34, HIVEP3, GYS2, CRYAB, NUP50, YBX1, TFRC, FURIN, NCOA1, DMXL2, CDCA7, ASTN2, RDH10, KLF12,
ARHGAP40, CRYBG2, ZNF75A, TMCO4, CUL5, NARS2, KREMEN1, SPTA1, IGFBPL1, ZNF221, INPP1, HLA-DMB, PSMG2, LYPD5, ATM, COG5, HSPA1B, GCK, TMC2, IMMP2L, CSRNP2, TTC7A, LOC100130987, KLHDC8B, LSS,
AGR2, LOC100506498, ATP2B4, MOV10L1, ST8SIA6, ATG3, BBS12, ZNF767P, CADPS, LRRC69, ABCF2, UBE2E1, RIPK1, SLAIN1, SRPK2, AK3, FBXL17, IQGAP2, CEP63, CBLB, SLC17A7, ODF1, SHLD1, TANC1, CDKAL1,
KLF3, ADAMTS12, COL24A1, RORA, KIAA1217, ZBTB40, SNAP91, LY6G6C, COL11A2, BAG6, IL13, VWA7, LY6G6E, CDC42BPB, MICB, CCHCR1, NOTCH4, CFAP58, CAST, LOC100287329, HLA-DQA2, NFKBIL1, ABHD16A, NCR3, RAD1,
BAIAP2, FRY, JMJD4, LPP, MME, PRDM10, SCG3, GPANK1, POLR1HASP, GNA14, KSR2, FGGY, ADAMTS9, RECQL, AHI1, THSD4, MAGI2, OSBPL8, TMEM132D, CDH13, SLC22A1, RFX2, POP4

Link: http://jjwanglab.org/gwasdb/gwasdb2/gwasdb2/go_trait/HP:0002665
